metal ion transport
Homo sapiens, Harmonizome dataset GO Biological Process Annotations 2025

The directed movement of metal ions, any metal ion with an electric charge, into, out of or within a cell, or between cells, by means of some agent such as a transporter or pore. (Gene Ontology, GO_0030001)

Link: http://amigo.geneontology.org/amigo/term/GO:0030001
Set type: biological process
Association: gene-biological process associations from curated gene annotations
Measurement: association by literature curation

Genes (181):
ABCC8, ANXA6, ASIC1, ATP1A2, ATP1A4, ATP2A1, ATP2A3, ATP2B4, ATP2C1, CACNA1D, CACNA1S, CACNA2D1, CACNB1, CACNB2, CACNB3, CACNB4, CACNG3, CACNG6, CACNG7, CACNG8, CALCRL, CAMK2A, CATSPER1, CATSPER2, CATSPER3,
CATSPER4, CAV1, CCL3, CCL5, CCL8, CCR1, CCR5, CDH23, CHORDC1, CHRFAM7A, CHRNA4, CHRNB2, CLDN16, CNGA1, CNGA2, CNGA4, CNGB1, CNNM4, COPS2, CYP27B1, FGF13, FYN, GHITM, GRIN3A, ITPR1,
KCNA10, KCNA2, KCNA3, KCNA4, KCNA5, KCNA6, KCNAB1, KCNAB3, KCNB2, KCNC1, KCNC2, KCNC3, KCNC4, KCND3, KCNF1, KCNG1, KCNH1, KCNH2, KCNH3, KCNH4, KCNH5, KCNH7, KCNH8, KCNIP2, KCNJ10,
KCNJ12, KCNJ13, KCNJ15, KCNJ16, KCNJ2, KCNJ3, KCNJ4, KCNJ5, KCNJ6, KCNJ8, KCNK1, KCNK16, KCNK17, KCNK18, KCNK3, KCNK4, KCNK5, KCNK6, KCNK7, KCNK9, KCNMA1, KCNMB1, KCNMB3, KCNMB4, KCNN1,
KCNN2, KCNN4, KCNQ4, KCNS1, KCNS2, KCNS3, KCNV1, LETM1, LRP2, MAGT1, MINDY4, MMGT1, NDUFA9, NIPA1, NIPAL1, NIPAL2, NIPAL3, NIPAL4, PANX1, PKD1, PLIN4, PRKD2, RAMP1, RAMP2, RAMP3,
RYR1, RYR2, RYR3, SCN1A, SCN2A, SCN3A, SCN3B, SCN4A, SCN4B, SCN5A, SCN8A, SELENOK, SGK1, SLC11A1, SLC11A2, SLC12A3, SLC13A1, SLC17A2, SLC17A3, SLC17A4, SLC17A7, SLC23A1, SLC24A1, SLC34A3, SLC38A7,
SLC3A2, SLC41A1, SLC41A2, SLC4A11, SLC4A4, SLC5A1, SLC5A12, SLC5A2, SLC5A4, SLC5A5, SLC5A6, SLC5A8, SLC9B2, SLN, TMEM165, TPT1, TRPC1, TRPC3, TRPC4, TRPC5, TRPM1, TRPM2, TRPM3, TRPM4, TRPM5,
TRPM6, TRPM7, TRPV4, TRPV5, TRPV6, TUSC3
